Organism: Homo sapiens
Source: Harmonizome dataset COMPARTMENTS Text-mining Protein Localization Evidence Scores
Set type: cellular component
Association: protein-cellular component associations from automated text-mining of biomedical literature
Measurement: association by text-mining

Genes (117):
- IFNB1 (interferon beta 1)
- CIITA (class II major histocompatibility complex transactivator)
- IRF3 (interferon regulatory factor 3)
- RFX1 (regulatory factor X1)
- RFX5 (regulatory factor X5)
- RFXAP (regulatory factor X associated protein)
- IRF7 (interferon regulatory factor 7)
- NLRC5 (NLR family CARD domain containing 5)
- YY2 (YY2 transcription factor)
- CREBBP (CREB binding lysine acetyltransferase)
- RFXANK (regulatory factor X associated ankyrin containing protein)
- JUN (Jun proto-oncogene, AP-1 transcription factor subunit)
- IFNA21 (interferon alpha 21)
- UXT (ubiquitously expressed prefoldin like chaperone)
- CREB1 (cAMP responsive element binding protein 1)
- IFNA17 (interferon alpha 17)
- PRKACG (protein kinase cAMP-activated catalytic subunit gamma)
- HMGA1 (high mobility group AT-hook 1)
- IRF1 (interferon regulatory factor 1)
- HLA-DOA (major histocompatibility complex, class II, DO alpha)
- IRF2 (interferon regulatory factor 2)
- HLA-DMB (major histocompatibility complex, class II, DM beta)
- NFYB (nuclear transcription factor Y subunit beta)
- GTF2B (general transcription factor IIB)
- NFAT5 (nuclear factor of activated T cells 5)
- REL (REL proto-oncogene, NF-kB subunit)
- LRRFIP1 (LRR binding FLII interacting protein 1)
- ANKRA2 (ankyrin repeat family A member 2)
- GTF2IRD1 (GTF2I repeat domain containing 1)
- STAT3 (signal transducer and activator of transcription 3)
- IFNA2 (interferon alpha 2)
- IRF5 (interferon regulatory factor 5)
- RAB4B (RAB4B, member RAS oncogene family)
- TLX3 (T cell leukemia homeobox 3)
- PRKACB (protein kinase cAMP-activated catalytic subunit beta)
- KAT2B (lysine acetyltransferase 2B)
- F8A1 (coagulation factor VIII associated 1)
- F8A2 (coagulation factor VIII associated 2)
- CARM1 (coactivator associated arginine methyltransferase 1)
- HLA-B (major histocompatibility complex, class I, B)
- SLC49A4 (solute carrier family 49 member 4)
- CRX (cone-rod homeobox)
- MAP3K1 (mitogen-activated protein kinase kinase kinase 1)
- TLX1 (T cell leukemia homeobox 1)
- PRKACA (protein kinase cAMP-activated catalytic subunit alpha)
- IRF4 (interferon regulatory factor 4)
- SFTPB (surfactant protein B)
- ETS1 (ETS proto-oncogene 1, transcription factor)
- SH2D3A (SH2 domain containing 3A)
- RPS6KA5 (ribosomal protein S6 kinase A5)
- HMGA2 (high mobility group AT-hook 2)
- HOXC8 (homeobox C8)
- ZNF384 (zinc finger protein 384)
- ARR3 (arrestin 3)
- FGF4 (fibroblast growth factor 4)
- TAF1L (TATA-box binding protein associated factor 1 like)
- SOX2 (SRY-box transcription factor 2)
- HNRNPA2B1 (heterogeneous nuclear ribonucleoprotein A2/B1)
- PURB (purine rich element binding protein B)
- HLA-DPB1 (major histocompatibility complex, class II, DP beta 1)
- LHX2 (LIM homeobox 2)
- GATA2 (GATA binding protein 2)
- TBK1 (TANK binding kinase 1)
- RUNX1 (RUNX family transcription factor 1)
- TRAC (T cell receptor alpha constant)
- TNF (tumor necrosis factor)
- SRY (sex determining region Y)
- CPS1 (carbamoyl-phosphate synthase 1)
- HLA-DQB1 (major histocompatibility complex, class II, DQ beta 1)
- IFNA1 (interferon alpha 1)
- GADD45G (growth arrest and DNA damage inducible gamma)
- CD53 (CD53 molecule)
- RORC (RAR related orphan receptor C)
- NPRL3 (NPR3 like, GATOR1 complex subunit)
- NR3C1 (nuclear receptor subfamily 3 group C member 1)
- FOXP3 (forkhead box P3)
- LEF1 (lymphoid enhancer binding factor 1)
- IFIT1 (interferon induced protein with tetratricopeptide repeats 1)
- PDGFA (platelet derived growth factor subunit A)
- ATOH1 (atonal bHLH transcription factor 1)
- TCF7 (transcription factor 7)
- SOX6 (SRY-box transcription factor 6)
- SPI1 (Spi-1 proto-oncogene)
- TBP (TATA-box binding protein)
- RELA (RELA proto-oncogene, NF-kB subunit)
- NFIC (nuclear factor I C)
- SOCS3 (suppressor of cytokine signaling 3)
- PLXNA1 (plexin A1)
- NFIX (nuclear factor I X)
- STAT6 (signal transducer and activator of transcription 6)
- NKX2-1 (NK2 homeobox 1)
- GTF2I (general transcription factor IIi)
- HDAC8 (histone deacetylase 8)
- TAF1 (TATA-box binding protein associated factor 1)
- YY1 (YY1 transcription factor)
- CXCL11 (C-X-C motif chemokine ligand 11)
- GADD45B (growth arrest and DNA damage inducible beta)
- DLX5 (distal-less homeobox 5)
- PRMT2 (protein arginine methyltransferase 2)
- H3-7 (H3.7 histone (putative))
- IL23A (interleukin 23 subunit alpha)
- H3-3A (H3.3 histone A)
- H3-3B (H3.3 histone B)
- IL11 (interleukin 11)
- HBZ (hemoglobin subunit zeta)
- GATA4 (GATA binding protein 4)
- PGC (progastricsin)
- CUX1 (cut like homeobox 1)
- RARS1 (arginyl-tRNA synthetase 1)
- USF2 (upstream transcription factor 2, c-fos interacting)
- GCH1 (GTP cyclohydrolase 1)
- CES1 (carboxylesterase 1)
- ARNT (aryl hydrocarbon receptor nuclear translocator)
- HES5 (hes family bHLH transcription factor 5)
- RIGI (RNA sensor RIG-I)
- GLI3 (GLI family zinc finger 3)
- FOS (Fos proto-oncogene, AP-1 transcription factor subunit)

Gene set: enhanceosome
A protein-DNA complex formed by the association of a distinct set of general and specific transcription factors with a region of enhancer DNA. The cooperative assembly of an enhanceosome confers specificity of transcriptional regulation. (Gene Ontology, GO_0034206)
